# Ewing sarcoma

Organism: Homo sapiens
Source: Alliance of Genome Resources disease annotations
Evidence codes: IAGP association of genotype and phenotype; IEA electronic annotation; IEP expression pattern

A connective tissue cancer that has material basis in neural crest cells derives from undeveloped, undifferentiated neuroectoderm.

Associated genes (3):
- EWSR1 (EWS RNA binding protein 1): implicated, IAGP PMID:1522903; IAGP
- GRTP1 (growth hormone regulated TBC protein 1): implicated via orthology, IEA based on MSB3 (Sce), MSB4 (Sce)
- KDM3A (lysine demethylase 3A): marker, IEP PMID:24362521

Identifier: DOID:3369
Synonyms: ES; Ewing's family localized tumor; Ewing's Sarcoma; Ewing's sarcoma/peripheral primitive neuroectodermal tumor; Ewing's Tumor; Ewings sarcoma
Parent terms: is a sarcoma; is a connective tissue cancer
